# GO0030915 smc5 smc6 complex

Organism: Mus musculus
Source: miEAA, miRWalk GO mature

microRNAs (1):
- mmu-miR-425-5p
